Set: cellular response to zinc ion
Species: Homo sapiens
Database: Harmonizome dataset GO Biological Process Annotations 2025
Description: Any process that results in a change in state or activity of a cell (in terms of movement, secretion, enzyme production, gene expression, etc.) as a result of a zinc ion stimulus. (Gene Ontology, GO_0071294)
Link: http://amigo.geneontology.org/amigo/term/GO:0071294
Set type: biological process
Association: gene-biological process associations from curated gene annotations
Measurement: association by literature curation

Genes (18):
- ATP13A2 (ATPase cation transporting 13A2)
- GLRA1 (glycine receptor alpha 1)
- GLRA2 (glycine receptor alpha 2)
- HVCN1 (hydrogen voltage gated channel 1)
- MT1A (metallothionein 1A)
- MT1B (metallothionein 1B)
- MT1E (metallothionein 1E)
- MT1F (metallothionein 1F)
- MT1G (metallothionein 1G)
- MT1H (metallothionein 1H)
- MT1HL1 (metallothionein 1H like 1)
- MT1M (metallothionein 1M)
- MT1X (metallothionein 1X)
- MT2A (metallothionein 2A)
- MT3 (metallothionein 3)
- MT4 (metallothionein 4)
- P2RX4 (purinergic receptor P2X 4)
- ZNF658 (zinc finger protein 658)
